Organism: Xenopus laevis
Source: Gene Ontology annotations
Aspect: biological process
Evidence codes: IEA electronic annotation

Genes annotated directly (1):
- pnpo.S (pyridoxamine 5'-phosphate oxidase S homeolog): acts upstream of or within, IEA

GO term: pyridoxine biosynthetic process
The chemical reactions and pathways resulting in the formation of pyridoxine, 2-methyl-3-hydroxy-4,5-bis(hydroxymethyl)pyridine, one of the vitamin B6 compounds.
Identifier: GO:0008615
Synonyms: pyridoxine anabolism; pyridoxine biosynthesis; pyridoxine formation; pyridoxine synthesis
Parent terms: is a pyridoxine metabolic process; is a vitamin B6 biosynthetic process
